Cell type: Naive CD4+ T cell, Blood, Underlying hematologic malignancy
Species: Homo sapiens
Database: CellMarker 2.0
Cell Ontology: CL:0000895
Papers: T-cell receptor-α repertoire of CD8+ T cells following allogeneic stem cell transplantation using next-generation sequencing. Haematologica 2019 (PMID 30262565)
Tissue: Blood
Condition: Underlying hematologic malignancy

Marker genes (2):
- CCR7 (C-C motif chemokine receptor 7): experiment (PMID 30262565)
- CD45RA: experiment (PMID 30262565)
